Organism: Danio rerio
Source: Gene Ontology annotations
Aspect: biological process
Evidence codes: IBA biological aspect of ancestor

Genes annotated directly (2):
- scd (stearoyl-CoA desaturase (delta-9-desaturase)): involved in, IBA
- scdb (stearoyl-CoA desaturase b): involved in, IBA

GO term: monounsaturated fatty acid biosynthetic process
The chemical reactions and pathways resulting in the formation of monounsaturated fatty acid.
Identifier: GO:1903966
Synonyms: monounsaturated fatty acid anabolism; monounsaturated fatty acid biosynthesis; monounsaturated fatty acid formation; monounsaturated fatty acid synthesis
Parent terms: is a fatty acid biosynthetic process
